Organism: Caenorhabditis elegans
Source: Gene Ontology annotations
Aspect: biological process
Evidence codes: IBA biological aspect of ancestor; IGI genetic interaction; IMP mutant phenotype

Genes annotated directly (8):
- osgn-1 (FAD/NAD(P)-binding domain-containing protein;Oxidative stress induced growth inhibitor homolog osgn-1;Pyr_redox_2 domain-containing protein): involved in, IMP PMID:38442170
- cpg-1 (Chondroitin proteoglycan 1): involved in, IGI with cpg-2 PMID:16785326
- cpg-2 (Chondroitin proteoglycan-2): involved in, IGI with cpg-1 PMID:16785326
- tba-1 (Tubulin alpha chain): involved in, IGI with tba-2 PMID:15083533
- rfip-1 (FIP-RBD domain-containing protein): involved in, IBA
- air-1 (Aurora kinase): involved in, IBA
- tba-2 (Tubulin alpha-2 chain): involved in, IGI with tba-1 PMID:15083533
- air-2 (Aurora/IPL1-related protein kinase 2): involved in, IBA

Further genes annotated to more specific terms (10):
atx-2 cdc-14 klp-7 maph-9 pab-1 pals-37 syx-4 szy-20 tbg-1 zyg-1

GO term: regulation of cytokinesis
Any process that modulates the frequency, rate or extent of the division of the cytoplasm of a cell and its separation into two daughter cells.
Identifier: GO:0032465
Synonyms: regulation of cell cycle cytokinesis
Parent terms: is a regulation of cell cycle process; is a regulation of cell division
Regulates: regulates cytokinesis
Child terms with annotated genes: positive regulation of cytokinesis (5); regulation of mitotic cytokinesis (7)
